actin cortical patches present in increased numbers at cell tip during early mitosis
Schizosaccharomyces pombe, PomBase single-locus phenotype annotations

A physical cellular phenotype observed in the vegetative growth phase of the life cycle in which cells contain more actin cortical patches at one or both cell tips than normal during early mitosis (before anaphase).

Identifier: FYPO:0004747
Synonyms: actin cortical patches in increased numbers at cell tip during early mitosis during vegetative growth; actin cortical patches present in greater numbers at cell tip during early mitosis; actin cortical patches present in increased numbers at cell end during early mitosis; actin cortical patches present in increased numbers at cell tip during cell growth during early mitotic nuclear division; actin patches present in increased numbers at cell tip during early mitosis; actin patches present in increased numbers at cell tip during early mitosis
Parent terms: is a abnormal subcellular component during vegetative growth

Genes whose perturbation gives this phenotype (2):
- adf1 (cofilin): adf1+ (wild_type, Knockdown, microscopy) PMID:16467379
- cdc12 (cytokinetic formin Cdc12): cdc12-P31A (amino_acid_mutation, Not assayed or wild type, microscopy) PMID:25688133; cdc12-delta24-36 (partial_amino_acid_deletion, Not assayed or wild type, microscopy) PMID:25688133
